Organism: Mus musculus
Source: miEAA, miRWalk GO mature

microRNAs (1):
mmu-miR-15a-5p

microRNA set: GO0043039 trna aminoacylation
